Transcription factor: MAF (MAF bZIP transcription factor)
Species: Homo sapiens
Database: ChEA3 tissue library, other lower GI
Content: genes co-expressed with the factor in samples of this tissue

Co-expressed genes (300):
SLC7A7, MUC13, SLC5A12, MEP1A, GATA6, UNC5CL, SMLR1, MUC17, SLC46A3, PRKG2, ACE2, IL22RA1, APOB, FMO1, ELOVL7, OAT, GLS, AGXT2, XPNPEP2, GIPC2, EPHX2, TDP2, CLDN2, STX3, VIL1,
MYO7A, TFEC, DENND5B, GALC, LPGAT1, RP11-407N17.3, PPIP5K1, PKLR, SLC2A2, UGT3A1, CUBN, RNF128, ACVR1C, SLC6A20, LY75, HEPH, SULT1C2, EPCAM, NFATC2, LGALS2, DUSP16, PBLD, SLC35D1, SLCO4C1, ATP6V1B2,
HNF4A, ABCC2, GOLIM4, NELL2, NPY6RP, CLRN3, A1CF, ATP8A1, ANKS4B, CDH17, GNS, ISX, GCNT1, VPS35, ATP1B3, SCPEP1, HHLA2, LTA4H, USH1C, SELENOP, CPVL, CLIC5, F2RL1, CHPT1, PRODH,
KBTBD11, OSBP2, LRRC19, DAB1, SFXN3, SLC27A2, SUCLG2, RAB29, NKX1-2, SEMA6D, NHSL1, ERBB3, ACSS1, PPARA, GK, TMEM45B, UGT8, PLAGL2, GUCY2C, PRR5L, SLC17A4, MYORG, MTMR11, TMT1B, PDZD7,
TJP2, ASAH1, LIMA1, GPR160, UNC93A, NR1H4, IGSF3, CRACD, SULT2A1, MTMR4, ZNF189, SLC39A5, CILK1, EGF, SOWAHA, ALDH18A1, SERPINA1, APOA1, BTNL3, TRIM14, ATRN, NPTN, SLC17A5, TEP1, BMP5,
MYO7B, AADAC, MAN1A1, BTNL8, MOB3B, CORO2A, MAMDC4, FLRT3, CAMKV, PLA2G12B, RAVER2, P2RX1, TNIK, DDC, HNF4G, CGN, POF1B, NDFIP2, SLC22A23, CDX2, B3GNT5, CEBPG, NEDD4L, SSX2IP, RNF224,
SEMA6A, SLCO2B1, MELTF, CAB39, SLC18A1, TSPAN3, EML4, VSTM2B, MRO, CHP2, GALNT1, ADD3, NBR1, ENTPD5, SLC6A19, TSPAN13, LRATD1, PLD1, NEUROD1, PARP4P1, TRIM63, ATP8B1, ENC1, ABCC6, OR2AT4,
GPD1, CDHR5, GSTA1, FGFR3, MACIR, PTK2B, CPS1, PIK3CB, PLEKHS1, CCDC68, MB21D2, RBP2, MYO5B, CASK, CCL25, PLEKHB2, ADGRG4, AGT, MST1L, NDRG1, PLEKHG6, RRAGD, CCNG1, PLEKHH1, MOGAT2,
SLC9A3, CDS1, ERAP1, TMEM164, MAPK13, NR5A2, FOLH1, MYOM3, OLFM3, RAB11FIP1, SULT1B1, NOL4L, SPANXN3, RBM47, SLC15A1, TMCC3, C5, PNMA3, REEP1, RP11-570P14.1, PLA2G12A, NIPAL1, SOX6, PAH, GCH1,
DYRK2, BCL2L11, UPK3A, GNPDA1, MST1, HEPACAM2, NEO1, RALGPS1, CELP, REG4, KLF3, RALB, TMEM236, CROT, KLHL13, LIPA, CELF3, SLC19A3, TINAG, SCG2, AQP11, HKDC1, AC007325.2, FZD5, SH3BGRL2,
CLCN5, FMO4, ANPEP, CAMK2N1, DSC2, GLCE, HNF1A, ALDH5A1, DPP4, PIPOX, PLCXD2, ATL2, SCP2, CERK, MTTP, ATOH1, ACOX1, ATP1A1, RMND5A, PON2, THRB, KLHDC2, ANO6, NPNT, CYP2W1,
C3orf22, POFUT1, IGSF9, GDA, PDE3A, GBP3, PTPRF, URAD, SIPA1L3, SMAD7, MPP7, ADGRG7, SLC40A1, OTC, SEC24A, MYO1A, KEL, CACNA1E, NET1, TM9SF2, PITX2, CHST13, SI, HEXB, RP1-241P17.4
